# PMC2736328__F2

Organism: Homo sapiens
Source: Harmonizome dataset PFOCR Pathway Figure Associations 2023
Set type: pathway

Transcriptional regulation of cytokine function in airway smooth muscle cells (Pathway Figure Optical Character Recognition, )

Genes (10):
- BCL10 (BCL10 immune signaling adaptor)
- IRAK4 (interleukin 1 receptor associated kinase 4)
- MALT1 (MALT1 paracaspase)
- SRC (SRC proto-oncogene, non-receptor tyrosine kinase)
- SYK (spleen associated tyrosine kinase)
- TNF (tumor necrosis factor)
- TRADD (TNFRSF1A associated via death domain)
- TRAF2 (TNF receptor associated factor 2)
- TRAF3 (TNF receptor associated factor 3)
- TRAF5 (TNF receptor associated factor 5)

Study: PMC2736328
Link: https://pfocr.wikipathways.org/figures/PMC2736328__F2.html
